Set: MYB
Species: Homo sapiens
Database: Harmonizome dataset Pathway Commons Protein-Protein Interactions
Description: v-myb avian myeloblastosis viral oncogene homolog. This gene encodes a transcription factor that is a member of the MYB family of transcription factor genes. The protein contains three domains, an N-terminal DNA-binding domain, a central transcriptional activation domain and a C-terminal domain involved in transcriptional repression. This protein plays an essential role in the regulation of hematopoiesis and may play a role in tumorigenesis. Alternative splicing results in multiple transcript variants. [provided by RefSeq, Jun 2009] (NCBI Entrez Gene Database, 4602)
Link: http://www.ncbi.nlm.nih.gov/gene/4602
Set type: interacting protein
Association: protein-protein associations from low-throughput or high-throughput protein-protein interaction data
Measurement: association by data aggregation

Genes (84):
SP100, RBBP5, MED15, MTREX, NBPF14, KAT5, MEN1, SMARCA2, KMT2E, SND1, TRAF6, COX7B, RBX1, CNOT9, FBXW2, ADAM22, FLNA, SP1, NCOR1, CLTC, LEF1, KIF2A, CEBPB, CUL4A, PTMS,
ZMYND11, SREBF1, SKI, BEX3, TRIM28, MAPK1, UBE2I, CEBPE, FBXW5, HIPK2, KAT2B, NLK, FBXL5, CCND3, UPF2, BTRC, SIN3A, ASH2L, CSNK2A1, UBC, PAX5, HLF, MAPK3, RPL4, NUCLEOLIN,
PCDH17, GATA3, DDB1, SUMO2, SKP2, PIAS1, MAPK11, CREBBP, PML, STAT5A, SETD1A, EP300, ZFHX3, SDC2, PARP1, ERC2, ZFC3H1, KMT2A, SUMO1, WDR5, MYOZ2, KRT1, CHD3, FBXW7, SPTAN1,
MYBBP1A, CREB1, CLTA, PPM1K, TTF2, NCAM2, PIAS3, LIN9, MAF
